# 5-formyluracil DNA N-glycosylase activity

Organism: Candida dubliniensis CD36
Source: Gene Ontology annotations
Aspect: molecular function
Evidence codes: IEA electronic annotation

Catalysis of the removal of 5-formyluracil bases by cleaving the N-C1' glycosidic bond between the oxidized pyrimidine and the deoxyribose sugar.

Genes annotated directly (1):
- NTG1 (bifunctional N-glycosylase/AP lyase): enables, IEA

Identifier: GO:0034042
Synonyms: 5-foU DNA N-glycosylase activity
Parent terms: is a oxidized pyrimidine nucleobase lesion DNA N-glycosylase activity
